Organism: Danio rerio
Source: Gene Ontology annotations
Aspect: biological process
Evidence codes: IMP mutant phenotype

Genes annotated directly (2):
- celf1 (cugbp, Elav-like family member 1): involved in, IMP PMID:24005864
- nol9 (nucleolar protein 9): involved in, IMP PMID:26624285

GO term: pancreas morphogenesis
Morphogenesis of the pancreas. Morphogenesis is the process in which anatomical structures are generated and organized.
Identifier: GO:0061113
Parent terms: is a animal organ morphogenesis; part of pancreas development
